Organism: Homo sapiens
Source: Harmonizome dataset ENCODE Transcription Factor Binding Site Profiles (part 2 of 3)
Set type: transcription factor binding site profile
Association: gene-transcription factor binding site profile associations by binding of transcription factor near transcription start site of gene in cell line
Measurement: transcription factor DNA-binding by ChIP-seq

Genes, continued:
HIPK3, HIRA, HIRIP3, HIVEP2, HLA-E, HLCS, HMBS, HMCES, HMGB1, HMGB2, HMGCL, HMGN1, HMGN2, HMGN4, HMGXB3, HMMR, HMOX2, HNRNPA0, HNRNPA1, HNRNPA1L2, HNRNPA1P10, HNRNPA2B1, HNRNPA3, HNRNPAB, HNRNPC,
HNRNPD, HNRNPDL, HNRNPF, HNRNPH1, HNRNPH3, HNRNPK, HNRNPL, HNRNPLL, HNRNPM, HNRNPR, HNRNPU, HNRNPUL1, HNRNPUL2, HNRNPUL2-BSCL2, HOMER1, HOMEZ, HOOK2, HOXA4, HOXC11, HOXC13, HOXC4, HOXC5, HOXC6, HP1BP3, HPCAL1,
HPD, HPF1, HPS3, HPS4, HPS5, HPS6, HRAS, HS1BP3, HS6ST1, HSCB, HSD3B7, HSDL1, HSDL2, HSF1, HSF2BP, HSP90AA1, HSP90AB1, HSP90B1, HSPA14, HSPA1L, HSPA2, HSPA4, HSPA4L, HSPA5, HSPA8,
HSPA9, HSPB1, HSPB6, HSPD1, HSPE1, HSPE1-MOB4, HSPH1, HTATSF1, HTR7P1, HTRA2, HUS1, HUWE1, HYI, HYOU1, HYPK, IAH1, IARS1, IBA57, IBTK, ICA1, ICA1L, ICE1, ICE2, ICOSLG, ID1,
ID2, ID3, IDE, IDH2, IDH3A, IDH3B, IDH3G, IDI1, IDNK, IDS, IER2, IER3, IER3IP1, IER5, IER5L, IFI27L1, IFITM10, IFNAR1, IFNGR1, IFRD2, IFT122, IFT140, IFT22, IFT46, IFT52,
IFT56, IFT80, IFT88, IGBP1, IGF1R, IGFBP4, IGFBP5, IGHMBP2, IK, IKBKB, IKZF5, IL13RA1, IL17D, IL17RA, IL17RC, IL4I1, ILF2, ILF3, ILK, ILKAP, IMMP2L, IMMT, IMP3, IMP4, IMPA1,
IMPA2, IMPACT, IMPDH1, IMPDH2, INAFM1, ING1, ING5, INKA2, INO80, INO80C, INO80D, INO80E, INPP4A, INPP5A, INPP5E, INPP5F, INPP5K, INPPL1, INSIG1, INTS1, INTS11, INTS12, INTS13, INTS14, INTS15,
INTS2, INTS3, INTS4, INTS5, INTS6, INTS6L, INTS8, IP6K2, IPMK, IPO11, IPO4, IPO8, IPO9, IPPK, IQCB1, IQCC, IQCH, IQCK, IQGAP1, IREB2, IRF1, IRF2, IRF2BP1, IRF2BP2, IRF2BPL,
IRF3, IRF5, IRF6, IRF7, IRF9, IRGQ, IRS1, IRS2, IRX2, IRX2-DT, IRX3, IRX5, ISCA1, ISCA2, ISCU, ISG15, ISG20, ISG20L2, ISOC1, ISOC2, IST1, ISY1, ISY1-RAB43, ITCH, ITFG1,
ITFG2, ITGA3, ITGAV, ITGB1, ITGB1BP1, ITGB3BP, ITGB4, ITGB5, ITM2B, ITPA, ITPR1, ITPR2, ITSN2, IVD, IVNS1ABP, IWS1, JADE1, JADE2, JAG1, JAGN1, JAK1, JAK2, JARID2, JKAMP, JMJD1C,
JMJD4, JMJD6, JMJD7, JMJD7-PLA2G4B, JMJD8, JMY, JOSD1, JOSD2, JPT1, JPT2, JRK, JTB, JUN, JUNB, JUND, JUP, KANK2, KANSL1L, KANSL2, KANSL3, KARS1, KAT5, KAT6A, KAT7, KAT8,
KATNA1, KATNB1, KATNIP, KAZALD1, KBTBD2, KBTBD4, KBTBD6, KBTBD7, KCNAB2, KCNK1, KCNK5, KCNQ1OT1, KCTD11, KCTD13, KCTD15, KCTD16, KCTD18, KCTD2, KCTD20, KCTD21, KCTD3, KCTD5, KCTD7, KDELR2, KDF1,
KDM1A, KDM1B, KDM2A, KDM3A, KDM4A, KDM4C, KDM4D, KDM5A, KDM5B, KDM5C, KDM7A, KDM8, KDSR, KEAP1, KGD4, KHDC4, KHDRBS1, KHNYN, KIAA0232, KIAA0319L, KIAA0513, KIAA0586, KIAA0753, KIAA1191, KIAA2013,
KICS2, KIDINS220, KIF11, KIF18B, KIF20B, KIF21A, KIF22, KIF27, KIF2C, KIF3A, KIF4A, KIF5B, KIFBP, KIN, KITLG, KIZ, KLC1, KLC2, KLC4, KLF10, KLF13, KLF4, KLF5, KLF6, KLF7,
KLF9, KLHDC2, KLHDC4, KLHL11, KLHL12, KLHL15, KLHL17, KLHL20, KLHL21, KLHL24, KLHL25, KLHL27, KLHL7, KLLN, KMT2A, KMT2E, KMT5B, KNOP1, KNSTRN, KNTC1, KPNA1, KPNA2, KPNA4, KPNB1, KPTN,
KRABD4, KRABD5, KRAS, KRCC1, KRI1, KRIT1, KRT10-AS1, KRT15, KRT18, KRT19, KRT8, KRT80, KRTCAP2, KRTCAP3, KSR2, KXD1, KYAT1, KYAT3, L2HGDH, L3HYPDH, LACC1, LACTB2, LAGE3, LAMA5, LAMTOR1,
LAMTOR3, LAMTOR4, LAMTOR5, LANCL1, LANCL2, LAP3, LAPTM4A, LAPTM4B, LARGE1, LARP1B, LARP4, LARS1, LASP1, LATS1, LATS2, LBX2, LCA5L, LCMT1, LCMT2, LCOR, LDAH, LDB1, LDHA, LDHD, LDLR,
LDOC1, LEKR1, LEMD2, LEMD3, LENG1, LENG8, LENG9, LEO1, LEPR, LEPROT, LETM1, LETMD1, LGALS3, LGMN, LGR4, LHB, LHPP, LHX1, LIAS, LIG1, LIMA1, LIMS1, LIN7C, LIN9, LINC00052,
LINC00235, LINC00273, LINC00324, LINC00339, LINC00467, LINC00471, LINC00612, LINC01011, LINC01465, LINC01547, LINC01816, LINC02913, LINS1, LIPT1, LIPT2, LITAF, LLGL2, LLPH, LMAN1, LMAN2, LMBR1, LMLN, LMNA, LMNB1, LMNTD2,
LMTK2, LMX1B, LNP1, LNPEP, LNPK, LNX2, LOC100128164, LOC100128398, LOC100129361, LOC100129917, LOC100130093, LOC100130264, LOC100130950, LOC100130987, LOC100131564, LOC100131691, LOC100132111, LOC100132215, LOC100132356, LOC100133315, LOC100268168, LOC100270746, LOC100272217, LOC100287015, LOC100287042,
LOC100288181, LOC100288748, LOC100288842, LOC100288846, LOC100288911, LOC100289230, LOC100289361, LOC100289495, LOC100289511, LOC100294362, LOC100499484, LOC100499489, LOC100505666, LOC100506023, LOC100506083, LOC100506207, LOC100506469, LOC100506713, LOC100506804, LOC100506844, LOC100507053, LOC100507217, LOC100507250, LOC100507373, LOC100507501,
LOC100507557, LOC100507564, LOC100507634, LOC100630918, LOC113230, LOC148413, LOC148709, LOC150776, LOC153684, LOC155060, LOC256880, LOC257396, LOC283335, LOC284023, LOC284080, LOC286059, LOC286190, LOC339874, LOC344967, LOC374443, LOC391322, LOC399815, LOC440600, LOC554206, LOC642852,
LOC643339, LOC644656, LOC644961, LOC646862, LOC646903, LOC647323, LOC648987, LOC652276, LOC654342, LOC728613, LOC728730, LOC728739, LOC730101, LOC81691, LOC93622, LOH12CR2, LONP1, LONRF2, LOXL1, LPAR2, LPCAT4, LRATD2, LRBA, LRCH3, LRCH4,
LRFN4, LRIF1, LRIG2, LRP1, LRP10, LRP11, LRP6, LRPAP1, LRPPRC, LRR1, LRRC1, LRRC14, LRRC24, LRRC26, LRRC27, LRRC28, LRRC37A3, LRRC40, LRRC46, LRRC47, LRRC56, LRRC57, LRRC58, LRRC59, LRRC61,
LRRC8A, LRRC8B, LRRCC1, LRRFIP2, LRSAM1, LRTOMT, LRWD1, LSG1, LSM1, LSM12, LSM14A, LSM14B, LSM3, LSM4, LSM5, LSR, LSS, LTA4H, LTAP1, LTBR, LTO1, LTV1, LUC7L, LUC7L2, LUC7L3,
LURAP1L, LUZP1, LYAR, LYPD3, LYPD6, LYPLA1, LYPLAL1, LYRM1, LYRM2, LYRM7, LYSET, LYSMD1, LYSMD3, LZIC, LZTR1, LZTS2, M6PR, MACC1, MACIR, MACO1, MACROD1, MACROH2A1, MAD1L1, MAD2L1, MAD2L1BP,
MADD, MAEA, MAF1, MAFB, MAGED2, MAGEF1, MAGOH, MAGOHB, MAIP1, MAK16, MAL2, MALSU1, MAML1, MAML3, MAN1A2, MAN1B1, MAN2A1, MAN2A2, MAN2B2, MAN2C1, MANBAL, MANF, MAP10, MAP1LC3B, MAP1S,
MAP2K1, MAP2K2, MAP2K3, MAP2K4, MAP2K5, MAP3K1, MAP3K11, MAP3K12, MAP3K13, MAP3K14, MAP3K21, MAP3K3, MAP3K4, MAP3K5, MAP3K7, MAP3K8, MAP4, MAP4K1, MAP4K3, MAP4K4, MAP4K5, MAP7, MAPDA, MAPK1, MAPK14,
MAPK1IP1L, MAPK3, MAPK6, MAPK7, MAPK8IP3, MAPK9, MAPKAP1, MAPKAPK2, MAPKAPK5, MAPKAPK5-AS1, MAPKBP1, MAPT, MARCHF3, MARCHF5, MARCHF6, MARCHF7, MARCKSL1, MARF1, MARK2, MARK3, MARS1, MARS2, MARVELD1, MARVELD2, MARVELD3,
MAST2, MAST4, MASTL, MAT2A, MATCAP1, MATCAP2, MATR3, MAU2, MAVS, MAZ, MB21D2, MBD1, MBD3, MBD4, MBD5, MBLAC1, MBLAC2, MBNL1, MBOAT1, MBOAT7, MBTD1, MBTPS1, MBTPS2, MC1R, MCCC1,
MCCC2, MCEE, MCL1, MCM3AP, MCM3AP-AS1, MCM4, MCM7, MCMBP, MCPH1, MCRIP2, MCRS1, MCTS1, MCTS2, MCU, MCUB, MCUR1, MDC1, MDH1, MDH1B, MDH2, MDK, MDM2, MDM4, MDN1, MDP1,
MEAF6, MEAK7, MECOM, MED11, MED13, MED15, MED16, MED17, MED18, MED19, MED20, MED21, MED22, MED23, MED25, MED26, MED28, MED29, MED31, MED4, MED7, MED8, MEF2A, MEF2D, MEGF8,
MEGF9, MEIG1, MEIS1, MEMO1, MEPCE, MESD, MESP1, METAP2, METRNL, METTL1, METTL13, METTL14, METTL16, METTL18, METTL21A, METTL23, METTL25, METTL25B, METTL26, METTL2A, METTL3, METTL5, METTL6, METTL8, METTL9,
MEX3B, MEX3C, MFAP1, MFAP3, MFGE8, MFN2, MFSD1, MFSD11, MFSD12, MFSD8, MGA, MGAT1, MGAT2, MGAT4A, MGAT4B, MGC72080, MGME1, MGMT, MGRN1, MIA2, MIB2, MICALL2, MICU2, MIDN, MIEF2,
MIEN1, MIER1, MIF, MIF4GD, MIGA2, MIIP, MIMS1, MINDY1, MINDY2, MINK1, MINPP1, MIOS, MIPOL1, MIR1181, MIR1204, MIR1224, MIR1281, MIR1282, MIR1292, MIR141, MIR1469, MIR148A, MIR1538, MIR1539, MIR191,
MIR200C, MIR203A, MIR203B, MIR2110, MIR2861, MIR3124, MIR3143, MIR3153, MIR3175, MIR3178, MIR3184, MIR3188, MIR3189, MIR3190, MIR3191, MIR3193, MIR3199-1, MIR3199-2, MIR320A, MIR345, MIR3613, MIR3615, MIR3621, MIR3648-1, MIR3651,
MIR3652, MIR3655, MIR3656, MIR3661, MIR3678, MIR3687-1, MIR378D2, MIR3912, MIR3913-1, MIR3913-2, MIR3917, MIR3939, MIR3944, MIR3960, MIR423, MIR425, MIR4258, MIR4426, MIR4429, MIR4434, MIR4442, MIR4449, MIR4453, MIR4453HG, MIR4466,
MIR4479, MIR4482, MIR4492, MIR4505, MIR4515, MIR4519, MIR4522, MIR4523, MIR4530, MIR4634, MIR4638, MIR4647, MIR4651, MIR4658, MIR4674, MIR4678, MIR4683, MIR4690, MIR4707, MIR4733, MIR4738, MIR4741, MIR4749, MIR4754, MIR4757,
MIR4784, MIR4795, MIR484, MIR564, MIR611, MIR612, MIR632, MIR636, MIR639, MIR658, MIR659, MIR663A, MIR663B, MIR933, MIRLET7I, MIS12, MIS18A, MIS18BP1, MISP, MITD1, MIX23, MKKS, MKNK1, MKNK2, MKRN1,
MKRN2, MKS1, MLEC, MLF2, MLH1, MLLT10, MLLT11, MLPH, MLST8, MLX, MMAA, MMADHC, MMGT1, MMP17, MMS19, MMUT, MNMIP1, MNX1, MOAP1, MOB1A, MOB2, MOB4, MOCOS, MOCS2, MOCS3,
MOGS, MON1B, MON2, MORC2, MORC3, MORF4L2, MORN1, MOSMO, MOSPD3, MOV10, MPC2, MPDU1, MPG, MPHOSPH10, MPHOSPH6, MPHOSPH8, MPI, MPND, MPPE1, MPV17, MPV17L2, MPZL3, MRFAP1, MRFAP1L1, MRGBP,
MRM2, MRM3, MRNIP, MRPL1, MRPL10, MRPL12, MRPL13, MRPL15, MRPL16, MRPL17, MRPL18, MRPL19, MRPL2, MRPL20, MRPL21, MRPL22, MRPL24, MRPL27, MRPL28, MRPL3, MRPL30, MRPL32, MRPL33, MRPL35, MRPL36,
MRPL37, MRPL38, MRPL4, MRPL40, MRPL41, MRPL42, MRPL43, MRPL44, MRPL46, MRPL47, MRPL48, MRPL49, MRPL51, MRPL52, MRPL53, MRPL54, MRPL55, MRPL57, MRPL58, MRPL9, MRPS10, MRPS11, MRPS12, MRPS14, MRPS15,
MRPS16, MRPS17, MRPS18C, MRPS21, MRPS23, MRPS25, MRPS26, MRPS27, MRPS28, MRPS31, MRPS33, MRPS34, MRPS35, MRPS5, MRPS6, MRPS7, MRRF, MRS2, MRTFA, MRTFB, MSANTD2, MSH2, MSH3, MSH6, MSI2,
MSL2, MSRA, MSRB1, MSRB2, MST1P2, MSX2, MT1X, MT2A, MTA2, MTAP, MTARC2, MTBP, MTCH1, MTCH2, MTDH, MTERF1, MTERF3, MTERF4, MTF1, MTF2, MTFMT, MTFR1, MTFR1L, MTG1, MTG2,
MTHFD2, MTHFD2L, MTHFR, MTHFS, MTHFSD, MTIF2, MTIF3, MTM1, MTMR10, MTMR12, MTMR14, MTMR2, MTMR9, MTNAP1, MTOR, MTRES1, MTRF1L, MTRFR, MTRR, MTSS2, MTTP, MTX2, MTX3, MUM1, MUS81,
MUTYH, MVB12A, MVD, MVP, MXD1, MXD3, MXD4, MYBBP1A, MYBL1, MYC, MYCBP, MYD88, MYG1, MYH10, MYH14, MYH7B, MYH9, MYL12A, MYL12B, MYL6, MYL6B, MYLIP, MYLK-AS1, MYNN, MYO19,
MYO1B, MYO1E, MYO5A, MYO5C, MYO6, MYO9A, MYO9B, MYPOP, MYSM1, MZF1, MZT2A, MZT2B, N4BP1, N4BP2, N4BP3, NAA15, NAA16, NAA20, NAA25, NAA30, NAA35, NAA38, NAA50, NAB2, NABP1,
NACA, NADK, NADK2, NAE1, NAF1, NAGK, NAGLU, NAMPT, NANP, NANS, NAP1L1, NAPB, NAPEPLD, NAPRT, NARF, NARS1, NARS2, NASP, NAT10, NAT14, NAT9, NAXD, NAXE, NBAS, NBEAL1,
NBN, NBPF1, NBPF3, NCAPD2, NCAPD3, NCAPG, NCAPG2, NCAPH, NCBP1, NCBP2, NCBP3, NCDN, NCEH1, NCK1, NCKAP1, NCKAP5L, NCKIPSD, NCOA4, NCOA5, NCOR1, NDE1, NDEL1, NDFIP1, NDFIP2, NDOR1,
NDRG1, NDST2, NDUFA1, NDUFA10, NDUFA12, NDUFA13, NDUFA2, NDUFA3, NDUFA7, NDUFA9, NDUFAB1, NDUFAF1, NDUFAF3, NDUFAF5, NDUFAF6, NDUFAF7, NDUFB1, NDUFB10, NDUFB11, NDUFB2, NDUFB4, NDUFB5, NDUFB6, NDUFB7, NDUFB9,
NDUFC1, NDUFC2, NDUFC2-KCTD14, NDUFS1, NDUFS3, NDUFS6, NDUFS8, NDUFV1, NDUFV3, NEAT1, NEBL, NECAP1, NECAP2, NECTIN1, NECTIN2, NEDD1, NEDD4, NEIL1, NEIL2, NEK1, NEK4, NEK7, NEK8, NELFA, NELFB,
NELFCD, NEMP2, NEO1, NET1, NEU1, NEURL2, NEURL4, NF1, NFAT5, NFATC3, NFE2L1, NFE2L2, NFIL3, NFKB1, NFKBIA, NFKBIE, NFS1, NFU1, NFX1, NFXL1, NFYA, NFYC, NGLY1, NGRN, NHEJ1,
NHERF1, NHLRC3, NHP2, NICOL1, NIF3L1, NIFK, NINJ1, NINL, NIP7, NIPA2, NIPAL2, NIPBL, NIPSNAP1, NIPSNAP3A, NISCH, NIT1, NIT2, NKAP, NKIRAS1, NKIRAS2, NKRF, NKTR, NLN, NMD3, NME1,
NME1-NME2, NME2, NME3, NME6, NMNAT1, NMRAL1, NMRK1, NOA1, NOB1, NOC2L, NOC3L, NOC4L, NOCT, NOD1, NOL10, NOL11, NOL12, NOL7, NOL8, NOL9, NOLC1, NOM1, NOP14, NOP14-AS1, NOP16,
NOP2, NOP53, NOP56, NOP58, NOP9, NOPCHAP1, NOSIP, NOTCH1, NOTCH2, NOXA1, NPC1, NPC2, NPDC1, NPHP3, NPHP3-ACAD11, NPHP3-AS1, NPHP4, NPLOC4, NPM1, NPM3, NPNT, NPRL3, NPTN, NPY1R, NQO1,
NQO2, NR1D2, NR1H2, NR1H3, NR2C2, NR2C2AP, NR3C2, NR4A2, NRARP, NRAS, NRBF2, NRBP1, NRCAM, NRDC, NRDE2, NRF1, NRIP1, NRP1, NSA2, NSD1, NSD2, NSD3, NSFL1C, NSL1, NSMAF,
NSMCE1, NSMCE2, NSMCE3, NSMCE4A, NSRP1, NSUN2, NSUN3, NSUN4, NSUN5, NSUN6, NSUN7, NT5C, NT5C2, NT5C3A, NT5DC1, NT5DC2, NT5DC3, NT5M, NTAQ1, NTHL1, NTMT1, NUAK2, NUBP1, NUBP2, NUBPL,
NUCKS1, NUCLEOLIN, NUDCD1, NUDCD2, NUDCD3, NUDT1, NUDT15, NUDT16, NUDT16L1, NUDT17, NUDT19, NUDT22, NUDT4, NUDT4B, NUDT5, NUDT9, NUF2, NUFIP2, NUMA1, NUMB, NUMBL, NUP107, NUP133, NUP155, NUP160,
NUP188, NUP214, NUP35, NUP37, NUP50, NUP54, NUP58, NUP62, NUP85, NUP88, NUSAP1, NUTF2, NVL, NXF1, NXNL2, NXT1, NXT2, OARD1, OAT, OAZ1, OAZ2, OAZ3, OCLN, ODAD1, ODAD3,
ODAD4, ODF2, ODR4, OFD1, OGA, OGDH, OGFOD2, OGFOD3, OGG1, OGT, OIP5, OLA1, OLMALINC, OMA1, OPA1, OPA3, ORAI1, ORAI3, ORC2, ORC3, ORC4, ORC5, ORMDL1, ORMDL2, OS9,
OSBPL11, OSBPL1A, OSBPL8, OSCAR, OSCP1, OSER1, OSGEP, OSGEPL1, OSGIN1, OSGIN2, OSR2, OST4, OSTF1, OSTM1, OTUB1, OTUD1, OTUD3, OTUD4, OTUD6B, OTUD7B, OTULIN, OTX1, OVCA2, OVOL1, OVOL2,
OXA1L, OXLD1, OXNAD1, OXSM, OXSR1, P2RX4, P3H1, P4HA1, P4HA2, P4HB, P4HTM, PA2G4, PAAF1, PABIR1, PABPC1, PABPC1L, PABPC4, PABPN1, PACRGL, PACS1, PACS2, PACSIN3, PAF1, PAFAH1B1, PAFAH1B3,
PAGR1, PAIP1, PAIP2, PAK1IP1, PAK2, PAK4, PALB2, PALS1, PAM16, PAN2, PAN3, PAN3-AS1, PANK1, PANK2, PANK3, PANK4, PANX1, PAPOLA, PAPOLG, PAPSS1, PAQR4, PARK7, PARN, PARP1, PARP12,
PARP16, PARP2, PARP4, PARP6, PARP9, PARPBP, PARS2, PASK, PATJ, PATZ1, PAWR, PAXBP1, PAXBP1-AS1, PAXIP1, PAXX, PBLD, PBRM1, PCBD1, PCBD2, PCBP1, PCBP1-AS1, PCBP2, PCBP4, PCCB, PCED1A,
PCF11, PCGF1, PCGF2, PCGF5, PCID2, PCIF1, PCK2, PCLO, PCM1, PCMT1, PCMTD1, PCMTD2, PCNA-AS1, PCNP, PCNT, PCNX2, PCNX3, PCNX4, PCYOX1, PCYT1A, PDAP1, PDCD10, PDCD11, PDCD2, PDCD2L,
PDCD4, PDCD5, PDCD6, PDCD6IP, PDCD7, PDCL, PDCL3, PDE12, PDE7A, PDE8A, PDF, PDGFA, PDGFB, PDHA1, PDHB, PDIA3, PDIA4, PDIA6, PDIK1L, PDK1, PDK3, PDLIM2, PDLIM5, PDLIM7, PDP1,
PDRG1, PDS5A, PDS5B, PDSS1, PDSS2, PDXK, PDZD11, PDZD8, PEBP1, PEDS1, PEDS1-UBE2V1, PELP1, PEMT, PERP, PET117, PEX10, PEX11A, PEX11B, PEX11G, PEX12, PEX13, PEX16, PEX2, PEX3, PEX39,
PEX6, PEX7, PFAS, PFDN1, PFDN2, PFDN5, PFKFB2, PFKL, PFKP, PFN1, PFN2, PFN4, PGAM5, PGBD2, PGD, PGGT1B, PGK1, PGLS, PGM2, PGM2L1, PGM3, PGP, PGRMC1, PGRMC2, PGS1,
PHACTR4, PHAF1, PHAX, PHB2, PHC3, PHF1, PHF12, PHF14, PHF20L1, PHF21A, PHF23, PHF5A, PHF7, PHIP, PHKB, PHKG2, PHLDA1, PHLDA2, PHLDA3, PHOSPHO2, PHOSPHO2-KLHL23, PHPT1, PHTF1, PHTF2, PHYH,
PHYKPL, PI4K2B, PI4KA, PI4KB, PIAS1, PIAS3, PIAS4, PIBF1, PICALM, PIDD1, PIEZO1, PIGA, PIGB, PIGF, PIGG, PIGH, PIGK, PIGL, PIGM, PIGO, PIGP, PIGT, PIGU, PIGV, PIGW,
PIGX, PIGY, PIH1D1, PIK3R1, PIK3R2, PIK3R3, PILRB, PIM1, PIM2, PIM3, PIP4K2B, PIP4K2C, PIP4P1, PIP5K1A, PIP5KL1, PITHD1, PITPNA, PITPNB, PITPNC1, PITRM1, PJA2, PJVK, PKIB, PKM, PKMYT1,
PKN2, PKNOX1, PKP3, PKP4, PLA2G12A, PLAG1, PLAGL2, PLCG1, PLD2, PLEC, PLEKHA1, PLEKHA3, PLEKHA8, PLEKHB2, PLEKHF2, PLEKHH1, PLEKHJ1, PLEKHM3, PLEKHN1, PLGRKT, PLK1, PLK2, PLK3, PLK4, PLOD2,
PLOD3, PLP2, PLPBP, PLPP1, PLPP3, PLPP6, PLPPR2, PLS1, PLSCR1, PLSCR3, PLXDC2, PLXNA3, PMAIP1, PMEL, PMEPA1, PMF1, PMF1-BGLAP, PML, PMM1, PMM2, PMPCA, PMPCB, PMS1, PMS2, PMS2P1,
PMS2P4, PNISR, PNKD, PNKP, PNMA1, PNN, PNP, PNPLA2, PNPLA6, PNPLA7, PNPLA8, PNPO, PNRC1, PNRC2, POC5, PODNL1, POFUT1, POFUT2, POFUT3, POFUT4, POGK, POGLUT1, POLA2, POLB, POLD1,
POLD2, POLD3, POLD4, POLDIP2, POLDIP3, POLE, POLE2, POLE3, POLE4, POLG, POLG2, POLH, POLI, POLK, POLM, POLQ, POLR1A, POLR1B, POLR1C, POLR1D, POLR1H, POLR2A, POLR2B, POLR2C, POLR2D,
POLR2E, POLR2G, POLR2H, POLR2I, POLR2K, POLR2L, POLR2M, POLR3B, POLR3C, POLR3D, POLR3E, POLR3F, POLR3G, POLR3GL, POM121, POMP, POMT1, POMT2, POP1, POP4, POP5, POP7, POR, PORCN, POU2F3,
PPA1, PPA2, PPCDC, PPCS, PPDPF, PPFIA1, PPFIA3, PPFIBP1, PPHLN1, PPIA, PPIB, PPIC, PPID, PPIE, PPIF, PPIH, PPIL2, PPIL3, PPIL4, PPIL6, PPM1B, PPM1G, PPM1H, PPM1L, PPME1,
PPP1CA, PPP1CB, PPP1CC, PPP1R12A, PPP1R13B, PPP1R15A, PPP1R15B, PPP1R2, PPP1R21, PPP1R35, PPP1R37, PPP1R3C, PPP1R3D, PPP1R3E, PPP1R7, PPP1R8, PPP1R9B, PPP2CA, PPP2CB, PPP2R2A, PPP2R3C, PPP2R5D, PPP2R5E, PPP3CA, PPP3CA-DT,
PPP3R1, PPP4C, PPP4R1L, PPP4R2, PPP4R3A, PPP4R3B, PPP5C, PPP6C, PPP6R1, PPRC1, PPWD1, PQBP1, PRADC1, PRAF2, PRC1, PRCC, PRDM5, PRDM7, PRDX1, PRDX2, PRDX3, PRDX5, PRDX6, PREB, PRELID1,
PRELID2, PRELID3B, PREPL, PREX1, PRH1-PRR4, PRICKLE3, PRIM1, PRIM2, PRIMPOL, PRKAB1, PRKAB2, PRKAG1, PRKAR1A, PRKAR1B, PRKCA, PRKCE, PRKCH, PRKCI, PRKCSH, PRKDC, PRKRA, PRKRIP1, PRLR, PRMT2, PRMT2IP,
PRMT3, PRMT6, PRMT7, PRMT9, PRNP, PROCA1, PRORP, PRORSD1P, PROSER1, PROSER2, PROSER3, PRP4K, PRPF18, PRPF19, PRPF3, PRPF31, PRPF38B, PRPF39, PRPF4, PRPF40A, PRPF40B, PRPF6, PRPF8, PRPSAP1, PRPSAP2,
PRR12, PRR13, PRR14L, PRR15, PRR15L, PRR19, PRR7, PRRC2C, PRRG2, PRRT2, PRRT3, PRSS22, PRSS23, PRSS27, PRUNE1, PRXL2A, PSAP, PSCA, PSD, PSEN1, PSEN2, PSENEN, PSIP1, PSKH1, PSMA2,
PSMA3, PSMA3-AS1, PSMA4, PSMA5, PSMA6, PSMA7, PSMB1, PSMB10, PSMB2, PSMB4, PSMB6, PSMC1, PSMC2, PSMC3IP, PSMC4, PSMC5, PSMC6, PSMD12, PSMD13, PSMD14, PSMD2, PSMD4, PSMD5, PSMD7, PSMD8,
PSMD9, PSME1, PSME2, PSME3, PSME4, PSMG1, PSMG2, PSMG3, PSMG4, PSPC1, PSPH, PSRC1, PSTK, PTAR1, PTBP1, PTBP2, PTBP3, PTCD1, PTCD2, PTCD3, PTDSS1, PTDSS2, PTEN, PTGER4, PTGES2,
PTGES3, PTGR2, PTK2, PTK2B, PTK6, PTMA, PTMS, PTOV1, PTP4A1, PTPA, PTPDC1, PTPMT1, PTPN1, PTPN11, PTPN12, PTPN13, PTPN18, PTPN2, PTPN23, PTPN4, PTPN6, PTPRCAP, PTPRG, PTPRK, PTRH1,
PTRH2, PTRHD1, PTS, PTTG1IP, PUF60, PUM1, PUM3, PURA, PURB, PUS1, PUS10, PUS7, PUSL1, PVT1, PWP2, PWWP2A, PXMP2, PXT1, PYCR2, PYGB, PYGL, PYGO2, PYM1, PYROXD2, PYY2,
QDPR, QNG1, QPCTL, QSOX1, QTGAL, R3HCC1L, RAB10, RAB11A, RAB11FIP1, RAB14, RAB17, RAB18, RAB1A, RAB1B, RAB21, RAB22A, RAB23, RAB24, RAB25, RAB2A, RAB2B, RAB30, RAB32, RAB33B, RAB34,
RAB35, RAB3D, RAB3GAP1, RAB3GAP2, RAB3IP, RAB40C, RAB4A, RAB4B, RAB4B-EGLN2, RAB5A, RAB5B, RAB5C, RAB5IF, RAB6A, RAB8A, RAB9A, RABEP1, RABEP2, RABEPK, RABGAP1, RABGAP1L, RABGEF1, RABGGTA, RABGGTB, RABIF,
RABL6, RACK1, RAD1, RAD17, RAD18, RAD23A, RAD23B, RAD50, RAD51, RAD52, RAD9A, RAE1, RAF1, RALA, RALBP1, RALGAPA1, RALGAPB, RALGPS2, RALY, RAMAC, RAN, RANBP1, RANBP10, RANBP17, RANBP2,
RANBP9, RANGAP1, RAP1A, RAP1B, RAP1GDS1, RAP2B, RAP2C, RAPGEF6, RARS1, RARS2, RASA1, RASA2, RASD1, RASEF, RASIP1, RASL11B, RASSF3, RASSF4, RASSF7, RAVER1, RB1, RB1CC1, RBAK, RBAK-RBAKDN, RBBP4,
RBBP5, RBBP6, RBBP7, RBBP8, RBBP8NL, RBCK1, RBIS, RBM10, RBM12, RBM12B, RBM12B-AS1, RBM14, RBM14-RBM4, RBM15, RBM17, RBM18, RBM22, RBM23, RBM25, RBM27, RBM28, RBM3, RBM33, RBM34, RBM39,
RBM4, RBM45, RBM47, RBM4B, RBM5, RBM6, RBM7, RBM8A, RBMX, RBMX2, RBMXL1, RBSN, RBX1, RC3H2, RCBTB2, RCC1, RCC1L, RCC2, RCCD1, RCE1, RCHY1, RCL1, RCN2, RCOR1, RCOR3

Gene set: PML_MCF-7_hg19_2
